Disease: congenital myasthenic syndrome 4B
Species: Homo sapiens
Database: Alliance of Genome Resources disease annotations
Description: A congenital myasthenic syndrome characterized by autosomal recessive inheritance of postsynaptic neuromuscular junction defects, early-onset progressive muscle weakness, and kinetic abnormalities of the AChR channel that has material basis in homozygous or compound heterozygous mutation in the CHRNE gene on chromosome 17p13.
Identifier: DOID:0110677
Synonyms: CMS4B; congenital myasthenic syndrome 4B, fast-channel
Parent terms: is a autosomal recessive disease; is a Congenital Myasthenic Syndrome, Fast-Channel; is a congenital myasthenic syndrome 4
Evidence codes: IAGP association of genotype and phenotype

Associated genes (1):
- CHRNE (cholinergic receptor nicotinic epsilon subunit): implicated, IAGP
